# TACC3

Organism: Homo sapiens
Source: Enrichr library BioPlex 2017
Set type: proteins that physically interact with the named protein or belong to its complex
Resource: http://bioplex.hms.harvard.edu/

Genes (15):
AURKA, BORCS6, CBY2, CORO6, CRISP2, EVL, GTF2E2, HSPA8, HSPBP1, MVK, OIP5, PLEKHO2, SLAIN2, SNAP29, ZFC3H1
